intracellular organelle lumen
Caenorhabditis elegans, Gene Ontology annotations

An organelle lumen that is part of an intracellular organelle.

Identifier: GO:0070013
Parent terms: is a organelle lumen; part of intracellular organelle
Child terms with annotated genes: mitochondrial matrix (171); vacuolar lumen (8); endoplasmic reticulum lumen (37); Golgi lumen (3); endosome lumen (3); microbody lumen (15); organelle envelope lumen (28); nuclear lumen (585); cytoplasmic vesicle lumen (1)
Aspect: cellular component
Further genes annotated only to more specific terms: 845
Evidence codes: IEA electronic annotation

Genes annotated directly (3):
- hip-1 (STI1 domain-containing protein): located in, IEA
- hsp-75 (Histidine kinase/HSP90-like ATPase domain-containing protein): located in, IEA
- suox-1 (Cytochrome b5 heme-binding domain-containing protein;sulfite oxidase): located in, IEA
